S-adenosylmethionine cycle (GO:0033353)
Homo sapiens, miEAA, GO Annotations indirect mature

microRNAs (128):
- hsa-miR-3185
- hsa-miR-1277-5p
- hsa-miR-6891-3p
- hsa-miR-3690
- hsa-miR-665
- hsa-miR-4768-3p
- hsa-miR-5192
- hsa-miR-4684-5p
- hsa-miR-4433a-3p
- hsa-miR-4269
- hsa-miR-661
- hsa-miR-670-3p
- hsa-miR-1224-3p
- hsa-miR-487b-5p
- hsa-miR-4650-5p
- hsa-miR-4722-5p
- hsa-miR-3132
- hsa-miR-6862-3p
- hsa-miR-3190-5p
- hsa-miR-5196-5p
- hsa-miR-5197-3p
- hsa-miR-340-5p
- hsa-miR-3976
- hsa-miR-4725-3p
- hsa-miR-6734-3p
- hsa-miR-4747-5p
- hsa-miR-6860
- hsa-miR-6868-3p
- hsa-miR-6864-3p
- hsa-miR-16-5p
- hsa-miR-4644
- hsa-miR-141-5p
- hsa-miR-6894-5p
- hsa-miR-6784-3p
- hsa-miR-6895-3p
- hsa-miR-92a-3p
- hsa-miR-10a-5p
- hsa-let-7d-5p
- hsa-miR-3124-3p
- hsa-miR-196a-3p
- hsa-miR-3606-5p
- hsa-miR-4516
- hsa-miR-3611
- hsa-miR-6831-5p
- hsa-miR-4645-5p
- hsa-miR-620
- hsa-miR-488-3p
- hsa-miR-98-5p
- hsa-miR-7152-5p
- hsa-miR-593-5p
- hsa-miR-4434
- hsa-miR-487a-5p
- hsa-miR-6818-3p
- hsa-miR-6730-5p
- hsa-miR-5011-5p
- hsa-miR-6783-3p
- hsa-miR-185-5p
- hsa-miR-939-3p
- hsa-let-7e-5p
- hsa-miR-1277-3p
- hsa-miR-5703
- hsa-miR-1233-3p
- hsa-miR-6875-3p
- hsa-miR-4254
- hsa-miR-593-3p
- hsa-miR-3927-3p
- hsa-miR-6755-5p
- hsa-miR-3926
- hsa-miR-5699-3p
- hsa-miR-3924
- hsa-miR-4531
- hsa-miR-6715b-5p
- hsa-miR-612
- hsa-miR-6072
- hsa-miR-3914
- hsa-miR-4786-5p
- hsa-miR-940
- hsa-miR-4650-3p
- hsa-miR-5591-3p
- hsa-miR-190a-3p
- hsa-miR-4500
- hsa-miR-29b-1-5p
- hsa-miR-4753-3p
- hsa-miR-19b-3p
- hsa-miR-6732-3p
- hsa-miR-197-5p
- hsa-let-7g-5p
- hsa-miR-5189-5p
- hsa-miR-140-3p
- hsa-miR-3672
- hsa-miR-130b-5p
- hsa-miR-769-5p
- hsa-miR-3123
- hsa-miR-3202
- hsa-let-7f-5p
- hsa-let-7i-5p
- hsa-miR-6807-5p
- hsa-miR-548s
- hsa-miR-1225-3p
- hsa-miR-1285-3p
- hsa-let-7a-5p
- hsa-miR-4271
- hsa-miR-6808-5p
- hsa-miR-6840-3p
- hsa-miR-6780b-5p
- hsa-miR-10b-5p
- hsa-miR-4306
- hsa-miR-1283
- hsa-miR-5681a
- hsa-miR-6849-3p
- hsa-miR-4458
- hsa-miR-3074-5p
- hsa-miR-3187-5p
- hsa-miR-375-3p
- hsa-miR-4649-3p
- hsa-miR-1827
- hsa-miR-1343-3p
- hsa-miR-6893-5p
- hsa-miR-6895-5p
- hsa-miR-4699-3p
- hsa-miR-4673
- hsa-let-7c-5p
- hsa-miR-4421
- hsa-miR-339-5p
- hsa-miR-3667-3p
- hsa-miR-1270
- hsa-miR-1229-3p
- hsa-let-7b-5p
